Ski2 like RNA helicases
Homo sapiens, HGNC gene groups

References: PMID:28351885, PMID:26457795, PMID:25064072.

Identifier: HGNC group 1559
Parent terms: subgroup of DexD/H helicases (DEXD)

Members (4):
SKIC2, DDX60, DDX60L, MTREX
